Gene list: urinary proteins hashimoto
Species: Homo sapiens
Database: Enrichr library Enrichr Users Contributed Lists 2020
Set type: gene lists contributed by users
Resource: https://maayanlab.cloud/Enrichr

Genes (29):
A2M ABR ACAA1 ACP2 ACTN2 ACTN4 ADCY2 ADCY6 ADCY8 ADCYAP1R1 ADH5 ADORA3 ADSL AGTR1 AK2 ALAS2 ALDOA ALDOB AMHR2 AMY1A AMY1B AMY1C AMY2A AMY2B ANGPT1
AP2B1 GRK3 PARP1 TLE5
